Gliosis
Homo sapiens, DisGeNET, all sources

UMLS: C0017639
Class: Pathologic Function

Score 0.3 or more (17):
GFAP BDNF FGF2 GRM8 ITGA1 ITGA2 ITGA4 ITGA5 ITGB1 ITGB3 ITGB4 KCNK3 LEPR MAPK1 MAPK3 TNR TNFRSF21

Score 0.1 to 0.3 (77):
BMP4, BMP7, CD82, VIM, PRNP, ATP6V1A, AVP, BCS1L, COX10, COX15, CSF1R, EIF2B1, EIF4G1, ERCC6, ETFA, ETFB, ETFDH, FUS, GBA1, GRN, HTT, HSD17B4, LMNB1, MAN2B1, MAPT,
ATXN3, MOCS1, MOCS2, PAX2, SERPINI1, PIGA, POLG, PSEN1, PTCH1, RANBP2, SCN1A, SDHA, SNCA, SURF1, TBCD, TBP, TLR3, TYROBP, VCP, PLA2G6, SQSTM1, EIF2B4, EIF2B3, EIF2B2, EIF2B5,
AP4M1, LRPPRC, TFG, FARS2, SRCAP, PMPCA, DNAJC13, TARDBP, GIGYF2, TBK1, UBQLN2, GDAP2, VPS35, NAXD, NGLY1, THOC2, KCNT1, ZNF335, NARS2, L2HGDH, LRRK2, ARX, C9orf72, BRAT1, TSEN54,
CHCHD10, SCN1A-AS1

Score below 0.1, mostly text-mined (8):
EGFR, GRM3, HGF, NRG1, CXCL10, S100B, CCL2, SLC17A7
